GO term: deoxyribonucleotide biosynthetic process
Species: Caenorhabditis elegans
Database: Gene Ontology annotations
Description: The chemical reactions and pathways resulting in the formation of a deoxyribonucleotide, a compound consisting of deoxyribonucleoside (a base linked to a deoxyribose sugar) esterified with a phosphate group at either the 3' or 5'-hydroxyl group of the sugar.
Identifier: GO:0009263
Synonyms: deoxyribonucleotide anabolism; deoxyribonucleotide biosynthesis; deoxyribonucleotide formation; deoxyribonucleotide synthesis
Parent terms: is a biosynthetic process; is a deoxyribonucleotide metabolic process
Aspect: biological process
Evidence codes: IBA biological aspect of ancestor; IEA electronic annotation; ISS sequence or structural similarity

Genes annotated directly (3):
- F54H12.2 (uncharacterized protein): involved in, IEA; IBA
- rnr-2 (Ribonucleoside-diphosphate reductase small chain): involved in, IEA; IBA
- rnr-1 (Ribonucleoside-diphosphate reductase large subunit): involved in, IEA; ISS; IBA
